Organism: Homo sapiens
Source: Rat Genome Database Pathway Ontology annotations
Evidence codes: EXP inferred from experiment

Genes annotated directly: EXP from SMPDB (37):
ADA, ADCY10, ADSL, ADSS2, AK1, AMPD1, APRT, ATAD1, ATIC, DGUOK, ENTPD5, ENTPD8, GART, GDA, GMPR, GMPS, GUCY1A2, GUCY1B1, GUK1, HPRT1, IMPDH1, ITPA, NME6, NT5C2, NUDT2,
NUDT5, PAICS, PDE10A, PDE4D, PFAS, PNP, PPAT, PRPS1L1, RRM1, RRM2, TXN, XDH

Pathway: molybdenum cofactor deficiency pathway
A disorder resulting from alterations in the molybdenum biosynthetic pathway.
Identifier: PW:0001817
Synonyms: combined deficiency of sulfite oxidase, xanthine dehydrogenase and aldehyde oxidase pathway; MOCOD pathway
Parent terms: is a inborn error of metal metabolism pathway
